# MP_ABNORMAL_INTERFERON_LEVEL

Organism: Mus musculus
Source: MSigDB 2026.2.Mm, Mammalian Phenotype Ontology

deviation from the normal levels of proteins secreted by vertebrate cells in response to a wide variety of inducers; they confer resistance against many different viruses, inhibit proliferation of normal and malignant cells, impede multiplication of intracellular parasites, enhance macrophage and granulocyte phagocytosis, augment natural killer cell activity, and show several other immunomodulatory functions

Members (155):
1700016L21Rik, Ace2, Adar, Akr1b8, Atf2, Bpi, Cav1, Ccdc50, Ccl2, Ccr1, Cd19, Cd28, Cd44, Cgas, Copg1, Cxcl10, Cxcl16, Cxcr3, Ddx46, Ddx60, Dgkz, Dhx58, Dusp1, Dusp22, Elf4,
Flt3, Foxp3, Gimap5, Gnai2, Gpr183, Gt(ROSA)26Sor, Hcfc2, Hectd3, Icos, Icosl, Ifi204, Ifih1, Ifit1, Ifnb1, Ifng, Ifngr1, Ifnl3, Igtp, Il10, Il10ra, Il12a, Il12b, Il12rb1, Il18, Il18bp,
Il2, Il25, Il27ra, Il4ra, Il6, Irak4, Irf1, Irf3, Irf7, Irf9, Irgm1, Kit, Klra17, Klra8, Lgals3bp, Lilrb4a, Lrrc55os, Lrrc8e, Lsm3, Lta, Lyn, Map3k14, Marchf2, Marchf5, Mavs,
Mir21a, Mmp9, Mst1r, Mta2, Muc5ac, Myd88, Nfil3, Nkg7, Nod2, Nrip1, Oasl1, Otud1, Pacsin1, Parp9, Pcsk1, Peli1, Pik3cd, Pilrb1, Pip4k2c, Pld4, Polg, Prf1, Ptpn6, Rab27a, Ramp1,
Rasal3, Relb, Rhbdd3, Rigi, Riox2, Rnf115, Rnf122, Rsad2, Runx3, Samsn1, Sftpa1, Siglech, Sike1, Sirt3, Snrnp40, Socs1, Socs2, Stat1, Stat4, Sting1, Stx11, Tasl, Ticam1, Tlr3, Tlr7,
Tmem106a, Tmem268, Tnf, Tnfrsf10b, Tnk2, Trem2, Trim13, Trim29, Trim35, Trim38, Trim41, Trim65, Trp53, Trpm2, Ube2s, Unc93b1, Usp18, Usp20, Usp21, Usp49, Vav1, Wwp2, Xaf1, Zc3h12c, Zcchc3,
Zdhhc1, Zdhhc2, Zg16, Znfx1, Zranb1

Exact source: MP:0008750
